Organism: Rattus norvegicus
Source: miEAA, miRWalk GO mature

microRNAs (1):
- rno-miR-494-3p

microRNA set: GO0050901 leukocyte tethering or rolling
